RAD54L
Homo sapiens, miEAA, NPInter mature

microRNAs (30):
- hsa-miR-376a-3p
- hsa-miR-487a-3p
- hsa-miR-629-3p
- hsa-miR-532-3p
- hsa-miR-4272
- hsa-miR-1207-3p
- hsa-miR-1248
- hsa-miR-421
- hsa-miR-149-3p
- hsa-miR-329-3p
- hsa-miR-154-3p
- hsa-miR-338-3p
- hsa-miR-2116-3p
- hsa-miR-376b-3p
- hsa-miR-374a-3p
- hsa-miR-1291
- hsa-miR-6504-3p
- hsa-miR-3064-3p
- hsa-miR-4307
- hsa-miR-410-3p
- hsa-miR-454-3p
- hsa-miR-150-3p
- hsa-miR-520a-3p
- hsa-miR-374b-3p
- hsa-miR-665
- hsa-miR-1912-3p
- hsa-miR-362-5p
- hsa-miR-146b-3p
- hsa-miR-1225-3p
- hsa-miR-525-3p
